beta-glucosidase activity
Gallus gallus, Gene Ontology annotations

Catalysis of the hydrolysis of terminal, non-reducing beta-D-glucose residues with release of beta-D-glucose.

Identifier: GO:0008422
Synonyms: beta-D-glucosidase activity; beta-glucoside glucohydrolase activity
Parent terms: is a glucosidase activity
Child terms with annotated genes: steryl-beta-glucosidase activity (1)
Aspect: molecular function
Evidence codes: IBA biological aspect of ancestor; IEA electronic annotation

Genes annotated directly (3):
- GBA2 (glucosylceramidase beta 2): enables, IBA; IEA
- LOC107050229 (glucosylceramidase-like): enables, IEA
- LCT (lactase): enables, IBA; IEA
